Gene set: G-protein coupled peptide receptor activity (GO:0008528)
Species: Danio rerio
Database: FishEnrichr library GO Molecular Function 2018
Set type: genes annotated to a Gene Ontology molecular function

Genes (68):
- adcyap1r1a (ADCYAP receptor type Ia)
- adcyap1r1b (ADCYAP receptor type Ib)
- aplnrb (apelin receptor b)
- avpr1aa (arginine vasopressin receptor 1Aa)
- avpr1ab (arginine vasopressin receptor 1Ab)
- avpr2aa (arginine vasopressin receptor 2a, duplicate a)
- avpr2ab (arginine vasopressin receptor 2a, duplicate b)
- avpr2l (arginine vasopressin receptor 2, like)
- bdkrb1 (bradykinin receptor B1)
- calcr (calcitonin receptor)
- calcrla (calcitonin receptor like receptor a)
- calcrlb (calcitonin receptor like receptor b)
- cckar (cholecystokinin A receptor)
- cxcr4b (C-X-C motif chemokine receptor 4b)
- cysltr1 (cysteinyl leukotriene receptor 1)
- cysltr2a (cysteinyl leukotriene receptor 2a)
- cysltr2b (cysteinyl leukotriene receptor 2b)
- f2r (coagulation factor II thrombin receptor)
- f2r2.1 (coagulation factor II thrombin receptor 2.1)
- f2rl1.1 (F2R like trypsin receptor 1, tandem duplicate 1)
- fshr (follicle stimulating hormone receptor)
- galr1a (galanin receptor 1a)
- galr1b (galanin receptor 1b)
- galr2a (galanin receptor 2a)
- galr2b (galanin receptor 2b)
- gcgra (glucagon receptor a)
- gcgrb (glucagon receptor b)
- ghrhr2 (growth hormone releasing hormone receptor 2)
- ghrhra (growth hormone releasing hormone receptor a)
- ghrhrb (growth hormone releasing hormone receptor b)
- ghrhrl (growth hormone releasing hormone receptor, like)
- gipr (gastric inhibitory polypeptide receptor)
- gpr84 (G protein-coupled receptor 84)
- hcrtr2 (hypocretin receptor 2)
- inpp5ka (inositol polyphosphate-5-phosphatase Ka)
- inpp5kb (inositol polyphosphate-5-phosphatase Kb)
- kiss1ra (KISS1 receptor a)
- kiss1rb (KISS1 receptor b)
- lgr6 (leucine rich repeat containing G protein-coupled receptor 6)
- lhcgr (luteinizing hormone/choriogonadotropin receptor)
- LOC101883414 (galanin receptor 2a-like)
- ltb4r (leukotriene B4 receptor)
- ltb4r2a (leukotriene B4 receptor 2a)
- ltb4r2b (leukotriene B4 receptor 2b)
- mc4r (melanocortin 4 receptor)
- oxtra (oxytocin receptor a)
- oxtrb (oxytocin receptor b)
- pth1r (parathyroid hormone 1 receptor)
- pth2ra (parathyroid hormone 2 receptor a)
- pth3r (parathyroid hormone 3 receptor)
- rxfp1 (relaxin family peptide receptor 1)
- rxfp2a (relaxin family peptide receptor 2a)
- rxfp2b (relaxin family peptide receptor 2b)
- rxfp2l (relaxin family peptide receptor 2, like)
- rxfp3 (relaxin family peptide receptor 3)
- si:ch73-379f7
- si:dkey-148a17
- si:dkey-163m14
- si:dkey-165n16
- si:dkey-178o16
- si:dkey-27n14
- si:dkey-33c3
- si:dkeyp-4h4
- tshr (thyroid stimulating hormone receptor)
- uts2r1 (urotensin 2 receptor 1)
- vipr1a (vasoactive intestinal peptide receptor 1a)
- vipr1b (vasoactive intestinal peptide receptor 1b)
- vipr2 (vasoactive intestinal peptide receptor 2)
